microRNA set: FAM150B
Species: Homo sapiens
Database: miEAA, NPInter mature

microRNAs (12):
hsa-miR-520c-3p hsa-miR-520b-3p hsa-miR-373-3p hsa-miR-520e-3p hsa-miR-302b-3p hsa-miR-302d-3p hsa-miR-520f-3p hsa-miR-302e hsa-miR-302a-3p hsa-miR-520d-5p hsa-miR-520a-5p hsa-miR-16-1-3p
